Organism: Gallus gallus
Source: Gene Ontology annotations
Aspect: biological process
Evidence codes: IBA biological aspect of ancestor; IEA electronic annotation

Genes annotated directly (1):
- A0A8V1A3N8: involved in, IEA; IBA

GO term: exon-exon junction complex disassembly
The disaggregation of an exon-exon junction complex into its constituent components.
Identifier: GO:1903259
Synonyms: EJC disassembly
Parent terms: is a protein-containing complex disassembly
